PMC3164150__F2
Homo sapiens, Harmonizome dataset PFOCR Pathway Figure Associations 2024

Insulin-like growth factor 1 receptor (IGF-1R) signaling pathway (Pathway Figure Optical Character Recognition, )

Study: PMC3164150
Link: https://pfocr.wikipathways.org/figures/PMC3164150__F2.html
Set type: pathway
Association: protein-pathway associations extracted from figures in published literature
Measurement: association by literature curation

Genes (9):
- BAD (BCL2 associated agonist of cell death)
- GRB2 (growth factor receptor bound protein 2)
- IGF1 (insulin like growth factor 1)
- IGF2 (insulin like growth factor 2)
- IRS1 (insulin receptor substrate 1)
- MTOR (mechanistic target of rapamycin kinase)
- PTEN (phosphatase and tensin homolog)
- TSC1 (TSC complex subunit 1)
- TSC2 (TSC complex subunit 2)
